# REACTOME_SYNTHESIS_OF_BILE_ACIDS_AND_BILE_SALTS

Organism: Mus musculus
Source: MSigDB 2026.2.Mm, Reactome pathways

Synthesis of bile acids and bile salts

Members (39):
Osbpl7, Cyp8b1, Akr1d1, Cyp39a1, Scp2, Ncoa1, Acox2, Amacr, Akr1c14, Osbpl6, Akr1c21, Nr1h4, Akr1c18, Abcb11, Akr1c13, Akr1c6, Ch25h, Cyp27a1, Osbpl2, Slc27a5, Hsd17b4, Cyp7b1, Akr1c19, Osbpl9, Ncoa2,
Akr1cl, Akr1c12, Slc27a2, Cyp46a1, Cyp7a1, Acot8, Baat, Osbpl3, Rxra, Osbp, Abcd3, Hsd3b7, Akr1c20, Osbpl1a

Exact source: R-MMU-192105
